Organism: Homo sapiens
Source: Enrichr library DisGeNET
Set type: genes associated with a disease
Resource: https://www.disgenet.org

Genes (72):
- ZNF148 (zinc finger protein 148)
- CCDC22 (CCC complex scaffolding subunit CCDC22)
- SASS6 (SAS-6 centriolar assembly protein)
- VLDLR (very low density lipoprotein receptor)
- AP1S2 (adaptor related protein complex 1 subunit sigma 2)
- RTTN (rotatin)
- PSEN1 (presenilin 1)
- IQSEC2 (IQ motif and Sec7 domain ArfGEF 2)
- CHMP1A (charged multivesicular body protein 1A)
- EGF (epidermal growth factor)
- GRN (granulin precursor)
- VCP (valosin containing protein)
- ADD3 (adducin 3)
- SKI (SKI proto-oncogene)
- HDAC8 (histone deacetylase 8)
- APC2 (APC regulator of Wnt signaling pathway 2)
- RLIM (ring finger protein, LIM domain interacting)
- ATP6V1E1 (ATPase H+ transporting V1 subunit E1)
- MED13L (mediator complex subunit 13L)
- NDST1 (N-deacetylase and N-sulfotransferase 1)
- EIF2S3 (eukaryotic translation initiation factor 2 subunit gamma)
- MID2 (midline 2)
- SMC3 (structural maintenance of chromosomes 3)
- TAF6 (TATA-box binding protein associated factor 6)
- GABRD (gamma-aminobutyric acid type A receptor subunit delta)
- TBCK (TBC1 domain containing kinase)
- RERE (arginine-glutamic acid dipeptide repeats)
- SMARCA2 (SWI/SNF related BAF chromatin remodeling complex subunit ATPase 2)
- PLPBP (pyridoxal phosphate binding protein)
- EXT2 (exostosin glycosyltransferase 2)
- KCNAB2 (potassium voltage-gated channel subfamily A regulatory beta subunit 2)
- TMEM106B (transmembrane protein 106B)
- ADK (adenosine kinase)
- SOBP (sine oculis binding protein homolog)
- KANSL1 (KAT8 regulatory NSL complex subunit 1)
- POMK (protein O-mannose kinase)
- SNAP25 (synaptosome associated protein 25)
- SQSTM1 (sequestosome 1)
- DLAT (dihydrolipoamide S-acetyltransferase)
- CHKB (choline kinase beta)
- SMC1A (structural maintenance of chromosomes 1A)
- VPS11 (VPS11 core subunit of CORVET and HOPS complexes)
- GATAD2B (GATA zinc finger domain containing 2B)
- RNASET2 (ribonuclease T2)
- CNNM2 (cyclin and CBS domain divalent metal cation transport mediator 2)
- GJC2 (gap junction protein gamma 2)
- FMN2 (formin 2)
- TRMT5 (tRNA methyltransferase 5)
- HNRNPK (heterogeneous nuclear ribonucleoprotein K)
- TREM2 (triggering receptor expressed on myeloid cells 2)
- CAD (carbamoyl-phosphate synthetase 2, aspartate transcarbamylase, and dihydroorotase)
- TRIO (trio Rho guanine nucleotide exchange factor)
- TAF2 (TATA-box binding protein associated factor 2)
- LAS1L (LAS1 like ribosome biogenesis factor)
- ATP6V0A2 (ATPase H+ transporting V0 subunit a2)
- GRID2 (glutamate ionotropic receptor delta type subunit 2)
- GATA4 (GATA binding protein 4)
- WDR45 (WD repeat domain 45)
- LINS1 (lines homolog 1)
- DIAPH1 (diaphanous related formin 1)
- MAPT (microtubule associated protein tau)
- ATP6V1A (ATPase H+ transporting V1 subunit A)
- FGF12 (fibroblast growth factor 12)
- MTO1 (mitochondrial tRNA translation optimization 1)
- PRDM16 (PR/SET domain 16)
- GPR88 (G protein-coupled receptor 88)
- UQCC2 (ubiquinol-cytochrome c reductase complex assembly factor 2)
- C9orf72 (C9orf72-SMCR8 complex subunit)
- KIF4A (kinesin family member 4A)
- UBE2A (ubiquitin conjugating enzyme E2 A)
- CHMP2B (charged multivesicular body protein 2B)
- TRAPPC11 (trafficking protein particle complex subunit 11)

Set: Difficulty speaking
